mmu-miR-149-5p
Mus musculus, DIANA-TarBase v9

Targets supported by HITS-CLIP (27):
Aldh6a1 Ankzf1 Atf6 Ccdc141 Crybg1 Ddx3y Egln1 Fam168a Fnip1 Gpam Kmt2c Lamc1 Lrrc8a Map3k1 Med13l Pim3 Ptpn7 Rictor Rreb1 Slc4a7 Slx4 Srcap Synpo2l Upf2 Vwa8
Zfp292 Zfyve9

Targets supported by HITS-CLIP, sRNA-Seq (22):
Aldoa Atrx Cd47 Cltc Jarid2 Larp1 Larp4b Macf1 Msn Pik3cd Psmc2 Ranbp2 S100a10 Sec24c Srrm2 Ssb Sub1 Tes Timm17a Ubqln1 Wdfy3 Ywhae

Targets supported by qCLASH (4):
Sez6l, Eif2s2, Tmem38b, Aebp2
